intrinsic apoptotic signaling pathway in response to DNA damage
Homo sapiens, miEAA, miRPathDB GO Biological process mature

microRNAs (40):
hsa-let-7g-3p hsa-miR-1207-5p hsa-miR-124-3p hsa-miR-125a-5p hsa-miR-125b-5p hsa-miR-126-3p hsa-miR-133a-3p hsa-miR-135a-5p hsa-miR-153-3p hsa-miR-17-5p hsa-miR-181a-5p hsa-miR-182-5p hsa-miR-187-3p hsa-miR-193b-3p hsa-miR-19a-3p hsa-miR-19b-3p hsa-miR-200b-3p hsa-miR-200c-3p hsa-miR-203a-3p hsa-miR-21-5p hsa-miR-22-3p hsa-miR-23b-3p hsa-miR-29a-3p hsa-miR-328-5p hsa-miR-34a-5p
hsa-miR-376c-3p hsa-miR-429 hsa-miR-4447 hsa-miR-4472 hsa-miR-448 hsa-miR-451a hsa-miR-4763-3p hsa-miR-503-5p hsa-miR-663a hsa-miR-6795-5p hsa-miR-6885-5p hsa-miR-6887-5p hsa-miR-708-5p hsa-miR-7109-5p hsa-miR-744-5p
